Hypoplastic left heart syndrome
Homo sapiens, Enrichr library Rare Diseases AutoRIF Gene Lists

Set type: genes associated with a disease
Resource: https://amp.pharm.mssm.edu/geneshot/

Genes (224):
LCN2, COIL, F2, SCO2, ARHGAP35, F3, GALM, HRAS, ARHGAP32, GFAP, MECP2, ECD, MCC, KY, AAAS, SYNM, GDF3, PTER, BMP3, CTHRC1, MOK, MEF2C, OSCAR, L1CAM, CHUK,
PGF, NTS, NOMO3, IL18, BAX, TRIO, DDIT3, MESP1, ESRP1, RBFOX2, TBX2, MYH6, PROX1, MYH11, CAST, SRF, DIABLO, NPPA, PENK, ERBB3, PDC, S100B, POLK, APOE, EFS,
PCCA, ACVR2A, PIP, BMPER, CXCL12, TPM3, SP2, MARS1, HAND1, TGFB1, EHMT1, CXCR4, FOXC2, FOXP1, FOXL1, NKX2-5, TBX3, MSN, GLS, CFC1, GALE, SLC6A4, MCTP2, NPL, DPT,
TTPA, HLA-A, LPA, LOX, ITCH, GPT, BMP5, GJA5, SMN1, ADRB2, CDC25A, EED, KMT2D, GATA4, CSF2RA, DAP, TEF, SMC1A, WASL, EOMES, PCDHA9, RAF1, BMP7, AGA, SOX7,
RAN, FGF2, DHX34, CDH2, NODAL, SLC8A2, PITX2, STRA6, HAND2, NUCLEOLIN, POLL, FLI1, AMH, SRI, RHOA, CA2, ADRB1, CAD, MCPH1, SMAD3, LSR, BSX, CREBBP, INA, NRG1,
ANG, FYN, NAPA, APC, DAO, TNNT2, INHA, TLE5, MX1, RAI1, HTT, ESRRG, AIDA, MPI, SMN2, BMP2, STAR, PTPRC, MAL, GJA1, SOX3, ACO2, JAM3, GAN, NSDHL,
SAP130, ERG, OFD1, UBC, ACD, MSC, KDM6A, ERBB4, NPAS1, RAB39B, MTR, IDE, RBP4, MEIS3, KIT, TBX5, ACVRL1, BAD, TF, REN, MOS, ETS1, EGFR, STS, PTS,
CTRL, VCP, MFAP4, SHOX, ABO, RHO, SP1, IL10, MYH7, MTHFR, EGF, CFD, ATM, CCS, APCS, SHF, RHOB, FOXF1, AHR, VEGFA, DOLK, PVR, HP, NOTCH1, ACE,
ADRA2A, HIF1A, KLB, MKKS, CRP, NEB, WNT1, FMR1, PCNA, RHD, BHMT, ARSL, PDF, CR1, CLIC2, ERAS, AMHR2, CCNQ, SMYD1, FOXC1, C2, JAG1, LARS1, ARSA
